Organism: Mus musculus
Source: MSigDB 2026.2.Mm, Mammalian Phenotype Ontology

Members (14):
- Dlx5 (distal-less homeobox 5)
- Cyp51 (cytochrome P450, family 51)
- Dlx2 (distal-less homeobox 2)
- Kcnj13 (potassium inwardly-rectifying channel, subfamily J, member 13)
- Gli2 (GLI-Kruppel family member GLI2)
- Msx1 (msh homeobox 1)
- Memo1 (mediator of cell motility 1)
- Foxc2 (forkhead box C2)
- Foxf2 (forkhead box F2)
- Vax1 (ventral anterior homeobox 1)
- Ednrb (endothelin receptor type B)
- Jag2 (jagged 2)
- Pax9 (paired box 9)
- Prrx1 (paired related homeobox 1)

Gene list: MP_ABSENT_PALATINE_BONE_HORIZONTAL_PLATE
missing bony plate of the palatine bone that normally fuses with maxillary shelf to form secondary (hard) palate
Exact source: MP:0000431
